Organism: Canis lupus familiaris
Source: Gene Ontology annotations
Aspect: biological process
Further genes annotated only to more specific terms: 645
Evidence codes: IBA biological aspect of ancestor; IEA electronic annotation

Genes annotated directly (1):
- HSPG2 (heparan sulfate proteoglycan 2): involved in, IBA

Genes annotated directly: involved in, IBA; IEA (15):
LAMA1, LAMB4, LAMA2, LAMA3, LAMC2, NTN1, NTNG2, NTN3, NTN5, LAMC1, LAMC3, LAMB3, NR5A2, LAMB2, NTN4

Genes annotated directly: involved in, IEA (27):
- SHH (sonic hedgehog signaling molecule)
- WNT7B (Wnt family member 7B)
- LAMB1 (laminin subunit beta 1)
- SMO (smoothened, frizzled class receptor)
- DLG5 (discs large MAGUK scaffold protein 5)
- COL12A1 (collagen type XII alpha 1 chain)
- LMO4 (LIM domain only 4)
- GATA4 (GATA binding protein 4)
- TGFB2 (transforming growth factor beta 2)
- CER1 (cerberus 1, DAN family BMP antagonist)
- PRICKLE1 (prickle planar cell polarity protein 1)
- LRP6 (LDL receptor related protein 6)
- BMPR2 (bone morphogenetic protein receptor type 2)
- WNT7A (Wnt family member 7A)
- NTNG1 (netrin G1)
- PTF1A (pancreas associated transcription factor 1a)
- COL6A1 (collagen type VI alpha 1 chain)
- NR5A1 (nuclear receptor subfamily 5 group A member 1)
- LOXL3 (lysyl oxidase like 3)
- DHCR24 (24-dehydrocholesterol reductase)
- LRP5 (LDL receptor related protein 5)
- GDNF (glial cell derived neurotrophic factor)
- COL14A1 (collagen type XIV alpha 1 chain)
- GATA5 (GATA binding protein 5)
- ITGA8 (integrin subunit alpha 8)
- GSC (goosecoid homeobox)
- TIE1 (tyrosine kinase with immunoglobulin like and EGF like domains 1)

GO term: tissue development
The process whose specific outcome is the progression of a tissue over time, from its formation to the mature structure.
Identifier: GO:0009888
Synonyms: histogenesis
Parent terms: is a anatomical structure development
Child terms with annotated genes: trabecular meshwork development (1); ectoderm development (1); endoderm development (35); mesoderm development (25); epidermis development (110); biomineral tissue development (25); decidualization (6); bone marrow development (3); tissue morphogenesis (194); lateral line development (1); epithelium development (406); mesenchyme development (104); muscle tissue development (121); connective tissue development (61); ganglion development (8); cardiac jelly development (1)
